# extracellular ammonia-gated monoatomic ion channel activity

Organism: Drosophila melanogaster
Source: Gene Ontology annotations
Aspect: molecular function
Evidence codes: IDA direct assay

Enables the transmembrane transfer of an ion by a channel that opens when extracellular ammonia (NH4+) has been bound by the channel complex or one of its constituent parts.

Genes annotated directly (1):
- Ir92a (Ionotropic receptor 92a): enables, IDA PMID:19135896

Identifier: GO:0036081
Parent terms: is a extracellular ligand-gated monoatomic ion channel activity
